Organism: Homo sapiens
Source: RegNetwork

Targets (10):
- IKZF4 (IKAROS family zinc finger 4)
- TRIM27 (tripartite motif containing 27)
- RNF8 (ring finger protein 8)
- SMARCA4 (SWI/SNF related BAF chromatin remodeling complex subunit ATPase 4)
- ATR (ATR checkpoint kinase)
- RORC (RAR related orphan receptor C)
- XRN1 (5'-3' exoribonuclease 1)
- CD79A (CD79a molecule)
- EP300 (EP300 lysine acetyltransferase)
- HDAC1 (histone deacetylase 1)

Regulator: CHD4 (chromodomain helicase DNA binding protein 4)
